Organism: Drosophila melanogaster
Source: FlyEnrichr library GO Biological Process GeneRIF Predicted zscore
Set type: genes predicted for the term from their co-expression with genes already linked to it

Genes (69):
- rdgB (retinal degeneration B)
- sgg (shaggy)
- Alk (Anaplastic lymphoma kinase)
- spir (spire)
- toc (toucan)
- Clk (Clock)
- dnc (dunce)
- csw (corkscrew)
- Msp300 (Muscle-specific protein 300 kDa)
- Kdm4B (Lysine demethylase 4B)
- kat-60L1 (katanin p60-like 1)
- Lar (Leukocyte-antigen-related-like)
- Eip93F (Ecdysone-induced protein 93F)
- Afti (Aftiphilin)
- Hs3st-A (Heparan sulfate 3-O sulfotransferase-A)
- AGO1 (Argonaute-1)
- Wnk (Wnk kinase)
- cmb (combover)
- PDZ-GEF (PDZ domain-containing guanine nucleotide exchange factor)
- CASK (CASK)
- sws (swiss cheese)
- Wdr62 (WD repeat domain 62)
- Cf2 (Chorion factor 2)
- Srpk79D (Serine-arginine protein kinase at 79D)
- RhoGEF3 (Rho guanine nucleotide exchange factor 3)
- Rbfox1 (RNA-binding Fox protein 1)
- futsch (futsch)
- Blimp-1 (Blimp-1)
- Sema1a (Semaphorin 1a)
- cpo (couch potato)
- mask (multiple ankyrin repeats single KH domain)
- Mrtf (Myocardin-related transcription factor)
- rut (rutabaga)
- Cul3 (Cullin 3)
- mei-P26 (meiotic P26)
- CG33791 (uncharacterized protein)
- CLIP-190 (Cytoplasmic linker protein 190)
- Ubr3 (Ubr3 ubiquitin ligase)
- Pdp1 (PAR-domain protein 1)
- pHCl-1 (pH-sensitive chloride channel 1)
- jvl (javelin-like)
- fab1 (fab1 kinase)
- dlg1 (discs large 1)
- CycT (Cyclin T)
- Erk7 (Extracellularly regulated kinase 7)
- Pka-C1 (Protein kinase, cAMP-dependent, catalytic subunit 1)
- Plc21C (Phospholipase C at 21C)
- spen (split ends)
- Tob (Transducer of ERBB2)
- JIL-1 (JIL-1 kinase)
- Nf1 (Neurofibromin 1)
- twin (twin)
- rg (rugose)
- nmo (nemo)
- chb (chromosome bows)
- gish (gilgamesh)
- sls (sallimus)
- Dap160 (Dynamin associated protein 160)
- capu (cappuccino)
- stx (stuxnet)
- Crtc (CREB-regulated transcription coactivator)
- lqf (liquid facets)
- Rbp (RIM-binding protein)
- bun (bunched)
- tio (tiptop)
- Ten-a (Tenascin accessory)
- lilli (lilliputian)
- CHES-1-like (Checkpoint suppressor 1-like)
- Octalpha2R (alpha2-adrenergic-like octopamine receptor)

Gene list: long-term memory (GO:0007616)
